Organism: Homo sapiens
Source: Harmonizome

## 6-phosphofructo-2-kinase activity
Catalysis of the reaction: beta-D-fructose 6-phosphate + ATP = beta-D-fructose 2,6-bisphosphate + ADP + 2 H(+). (Gene Ontology, GO_0003873)
Genes: PFKFB1, PFKFB2, PFKFB3, PFKFB4

## 10-hydroxy-9-(phosphonooxy)octadecanoate phosphatase activity
Catalysis of the reaction: (9S,10S)-10-hydroxy-9-(phosphonooxy)octadecanoate + H(2)O = (9S,10S)-9,10-dihydroxyoctadecanoate + phosphate. (Gene Ontology, GO_0033885)
Genes: EPHX2

## n-acetylgalactosamine kinase activity
Catalysis of the reaction: ATP + N-acetyl-D-galactosamine = ADP + N-acetyl-alpha-D-galactosamine 1-phosphate. (Gene Ontology, GO_0033858)
Genes: GALK2

## protein o-glcnac transferase activity
Catalysis of the reaction: UDP-N-acetyl-D-glucosamine + [protein]-L-serine = UDP + [protein]-3-O-(N-acetyl-D-glucosaminyl)-L-serine, or UDP-N-acetyl-D-glucosamine + [protein]-L-threonine = UDP + [protein]-3-O-(N-acetyl-D-glucosaminyl)-L-threonine. (Gene Ontology, GO_0097363)
Genes: OGT, POMGNT2

## azole transporter activity
Enables the directed movement of azoles, heterocyclic compound found in many biologically important substances, into, out of or within a cell, or between cells. (Gene Ontology, GO_0045118)
Genes: SLC15A4, SLC19A2, SLC19A3, SLC38A3, SLC38A7, TSPAN1

## channel-conductance-controlling atpase activity
Catalysis of the transfer of a solute or solutes from one side of a membrane to the other according to the reaction: ATP + H2O = ADP + phosphate. An animal enzyme that is active in forming a chloride channel, the absence of which brings about cystic fibrosis. It is also involved in the functioning of other transmembrane channels. (Gene Ontology, GO_0005260)
Genes: CFTR

## beta1-adrenergic receptor activity
Combining with epinephrine or norepinephrine to initiate a change in cell activity via activation of a G protein, with pharmacological characteristics of beta1-adrenergic receptors. (Gene Ontology, GO_0004940)
Genes: ADRB1

## tocopherol omega-hydroxylase activity
Catalysis of the reaction: tocopherol + O2 + NADPH + H+ = 13'-hydroxy-tocopherol + NADP+ + H2O . (Gene Ontology, GO_0052870)
Genes: CYP4F2, CYP4F3

## rna pyrophosphohydrolase activity
Catalysis of the removal of a 5' terminal pyrophosphate from the 5'-triphosphate end of an RNA, leaving a 5'-monophosphate end. (Gene Ontology, GO_0034353)
Genes: DXO

## polo kinase kinase activity
Catalysis of the addition of a phosphate group onto a serine or threonine residue in any member of the polo kinase class of proteins. (Gene Ontology, GO_0042801)
Genes: STK10

## neuromedin b receptor binding
Interacting selectively and non-covalently with a neuromedin B receptor. (Gene Ontology, GO_0031710)
Genes: NMB

## myosin phosphatase activity
Catalysis of the reaction: phosphomyosin + H2O = myosin + phosphate. (Gene Ontology, GO_0017018)
Genes: PPP1CB

## dna translocase activity
Catalysis of the reaction: ATP + H2O = ADP + phosphate, to drive movement along a single- or double-stranded DNA molecule. (Gene Ontology, GO_0015616)
Genes: ATRX, RAD54B

## benzodiazepine receptor binding
Interacting selectively and non-covalently with the peripheral benzodiazepine receptor (PBR). (Gene Ontology, GO_0030156)
Genes: TSPOAP1, DBI

## uridylate kinase activity
Catalysis of the reaction: ATP + (d)UMP = ADP + (d)UDP. (Gene Ontology, GO_0009041)
Genes: CMPK1, CMPK2, DTYMK

## carnitine o-palmitoyltransferase activity
Catalysis of the reaction: palmitoyl-CoA + L-carnitine = CoA + L-palmitoylcarnitine. (Gene Ontology, GO_0004095)
Genes: CPT1A, CPT1B, CPT1C, CPT2

## acylglycerol kinase activity
Catalysis of the reaction: ATP + acylglycerol = ADP + acyl-sn-glycerol 3-phosphate. (Gene Ontology, GO_0047620)
Genes: AGK

## sarcosine dehydrogenase activity
Catalysis of the reaction: sarcosine + H2O + electron-transfer flavoprotein = glycine + formaldehyde + reduced electron-transfer flavoprotein. (Gene Ontology, GO_0008480)
Genes: SARDH

## l-lysine transmembrane transporter activity
Catalysis of the transfer of L-lysine from one side of a membrane to the other. L-lysine is 2,6-diaminohexanoic acid. (Gene Ontology, GO_0015189)
Genes: SLC66A1, SLC7A2, SLC7A3

## molybdenum ion binding
Interacting selectively and non-covalently with molybdenum (Mo) ions. (Gene Ontology, GO_0030151)
Genes: MTARC1, MTARC2, MOCOS, SUOX

## vascular endothelial growth factor binding
Interacting selectively and non-covalently with a vascular endothelial growth factor. (Gene Ontology, GO_0038085)
Genes: NRP1, PDGFRA, PDGFRB

## jun kinase phosphatase activity
Catalysis of the reaction: JUN kinase serine/threonine/tyrosine phosphate + H2O = JUN kinase serine/threonine/tyrosine + phosphate. (Gene Ontology, GO_0008579)
Genes: DUSP19

## pantothenate kinase activity
Catalysis of the reaction: ATP + pantothenate = ADP + D-4'-phosphopantothenate. (Gene Ontology, GO_0004594)
Genes: PANK1, PANK2, PANK3, PANK4

## atp-activated nucleotide receptor activity
Combining with adenosine and transmitting the signal to a heterotrimeric G-protein complex to initiate a change in cell activity, activated by ATP. (Gene Ontology, GO_0045031)
Genes: P2RY1, P2RY11

## inositol monophosphate phosphatase activity
Catalysis of the reaction: myo-inositol phosphate + H2O = myo-inositol + phosphate. (Gene Ontology, GO_0052834)
Genes: IMPA1, IMPA2, BPNT2

## l-leucine transmembrane transporter activity
Catalysis of the transfer of L-leucine from one side of a membrane to the other. L-leucine is 2-amino-4-methylpentanoic acid. (Gene Ontology, GO_0015190)
Genes: SLC38A7

## formate transmembrane transporter activity
Catalysis of the transfer of formate from one side of the membrane to the other. Formate is also known as methanoate, the anion HCOO- derived from methanoic (formic) acid. (Gene Ontology, GO_0015499)
Genes: SLC26A6

## vegf-a-activated receptor activity
Combining with vascular endothelial growth factor A (VEGF-A) and transmitting the signal across the plasma membrane to initiate a change in cell activity. (Gene Ontology, GO_0036326)
Genes: FLT1

## growth hormone receptor binding
Interacting selectively and non-covalently with the growth hormone receptor. (Gene Ontology, GO_0005131)
Genes: GH1, JAK1, JAK2, SOCS2, TYK2

## histone acetyltransferase regulator activity
Modulates the activity of histone acetyltransferase. (Gene Ontology, GO_0035034)
Genes: EID1, PYGO2


Collection: GO Molecular Function Annotations 2015
